GO term: NEDD8 activating enzyme activity
Species: Schizosaccharomyces pombe
Database: Gene Ontology annotations
Description: Catalysis of the initiation of the NEDD8 (RUB1) conjugation cascade.
Identifier: GO:0019781
Synonyms: RUB1 activating enzyme activity
Parent terms: is a ubiquitin-like modifier activating enzyme activity
Aspect: molecular function
Evidence codes: IBA biological aspect of ancestor; IEA electronic annotation

Genes annotated directly (2):
- uba5 (NEDD8-activating enzyme uba5): enables, IEA; IBA
- uba3 (NEDD8-activating enzyme uba3): enables, IEA; IBA
